G protein-coupled receptor homodimeric complex
Schizosaccharomyces pombe, Gene Ontology annotations

A protein complex that contains two G protein-coupled receptors (GPCRs) of the same subtype. Formation of a GPCR homodimer may be important for the transport of newly formed receptors to the cell surface, and the function of the receptor.

Identifier: GO:0038038
Synonyms: G-protein coupled receptor homodimer; G-protein coupled receptor homodimeric complex; GPCR homodimer
Parent terms: is a G protein-coupled receptor dimeric complex
Aspect: cellular component
Evidence codes: IBA biological aspect of ancestor; IDA direct assay

Genes annotated directly (1):
- mam2 (pheromone p-factor receptor Mam2): part of, IDA PMID:15659165; IBA
